Gene list: MP:0004500 increased incidence of tumors by ionizing radiation induction
Species: Mus musculus
Database: Enrichr library MGI Mammalian Phenotype 2017
Set type: genes associated with a phenotype

Genes (14):
TP53BP2, Per2, Hmgn1, Gadd45a, Pten, Cdc25a, Brca1, Bin3, Trp53, Nbn, Ptch1, Cdkn2a, Cdkn1a, Rassf1
